# single-stranded telomeric DNA binding (GO:0043047)

Organism: Mus musculus
Source: miEAA, GO Annotations indirect mature

microRNAs (4):
- mmu-miR-140-5p
- mmu-miR-15a-5p
- mmu-miR-190a-5p
- mmu-miR-362-5p
